Organism: Sus scrofa
Source: Gene Ontology annotations
Aspect: biological process
Evidence codes: IBA biological aspect of ancestor; IEA electronic annotation; ISS sequence or structural similarity

Genes annotated directly (5):
- CCND1 (cyclin D1): involved in, IEA
- LRP2 (LDL receptor related protein 2): involved in, IEA
- STAT3 (signal transducer and activator of transcription 3): involved in, ISS
- NR1D1 (nuclear receptor subfamily 1 group D member 1): involved in, IBA; IEA
- LEPR: involved in, IEA; ISS

Further genes annotated to more specific terms (4):
- INHBB (inhibin subunit beta B)
- LEP
- MKKS (MKKS centrosomal shuttling protein)
- UGCG (UDP-glucose ceramide glucosyltransferase)

GO term: response to leptin
Any process that results in a change in state or activity of a cell or an organism (in terms of movement, secretion, enzyme production, gene expression, etc.) as a result of a leptin stimulus. Leptin is a hormone manufactured primarily in the adipocytes of white adipose tissue, and the level of circulating leptin is directly proportional to the total amount of fat in the body. It plays a key role in regulating energy intake and energy expenditure, including appetite and metabolism].
Identifier: GO:0044321
Synonyms: response to leptin stimulus
Parent terms: is a response to hormone
Child terms with annotated genes: cellular response to leptin stimulus (6)
